# UMP catabolic process

Organism: Gallus gallus
Source: Gene Ontology annotations
Aspect: biological process
Evidence codes: IEA electronic annotation

The chemical reactions and pathways resulting in the breakdown of UMP, uridine monophosphate.

Genes annotated directly: involved in, IEA (5):
UPB1 DPYD UPP2 NT5M UPP1

Identifier: GO:0046050
Synonyms: UMP breakdown; UMP catabolism; UMP degradation
Parent terms: is a pyrimidine ribonucleoside monophosphate catabolic process; is a pyrimidine ribonucleotide catabolic process; is a UMP metabolic process
